CEP164
Homo sapiens, Enrichr library BioPlex 2017

Set type: proteins that physically interact with the named protein or belong to its complex
Resource: http://bioplex.hms.harvard.edu/

Genes (11):
CDC16, CRYL1, BBS7, THSD4, CELA1, LIPH, SYCE3, RALBP1, COP1, TAFA3, NCAPH2
